hsa-miR-613
Homo sapiens, Harmonizome dataset TargetScan Predicted Conserved microRNA Targets

microRNA 613. microRNAs (miRNAs) are short (20-24 nt) non-coding RNAs that are involved in post-transcriptional regulation of gene expression in multicellular organisms by affecting both the stability and translation of mRNAs. miRNAs are transcribed by RNA polymerase II as part of capped and polyadenylated primary transcripts (pri-miRNAs) that can be either protein-coding or non-coding. The primary transcript is cleaved by the Drosha ribonuclease III enzyme to produce an approximately 70-nt stem-loop precursor miRNA (pre-miRNA), which is further cleaved by the cytoplasmic Dicer ribonuclease to generate the mature miRNA and antisense miRNA star (miRNA*) products. The mature miRNA is incorporated into a RNA-induced silencing complex (RISC), which recognizes target mRNAs through imperfect base pairing with the miRNA and most commonly results in translational inhibition or destabilization of the target mRNA. The RefSeq represents the predicted microRNA stem-loop. [provided by RefSeq, Sep 2009] (NCBI Entrez Gene Database, 693198)

Link: http://www.targetscan.org/cgi-bin/targetscan/vert_70/targetscan.cgi?mirg=hsa-miR-613
Set type: microRNA
Association: target gene-microRNA associations predicted using conserved miRNA seed sequences
Measurement: association by computational motif search

Genes (775):
GPR137C, RIT2, SRSF9, METTL21A, CAGE1, SFRP1, ANXA2, RSBN1, SEPTIN2, MAL2, NRP1, BAG4, IGF1, HS3ST3B1, GPD2, EIF1AX, GNPDA2, MR1, ANXA4, HNRNPU, GCH1, TMEM178A, TRIM2, ZNF280C, CEBPZ,
SLC71A1, ARCN1, FN1, PDE7A, NXT2, MXD1, CD2AP, SLC44A1, SRI, TIGD6, ATXN1L, FNDC3B, ASH2L, TPM3, PLPPR4, GPR6, ARK2C, MSANTD2, TACR1, UBE4A, SCAF11, HELZ2, MAP4K3, GJA1, MCHR1,
MYO15A, IP6K2, NELFCD, FYB1, SMIM14, MATR3, FNDC3A, NEXMIF, TMSB4X, TRANK1, CLTC, KMT2E, MBLAC2, AZIN1, MON2, PAX3, EFNB2, EDN1, FBXL14, MMP8, TWF1, TMSB4XP8, CERT1, TMEM243, PALS1,
VAMP4, DCAF12L1, RNF213, CTTNBP2NL, CHM, WDR48, NDRG3, API5, ADPGK, RAB5A, STC2, SKIDA1, RNF145, HACE1, HMGCR, OSBPL7, FUBP1, CEP44, E2F5, TPM4, ARIH1, HYCC1, PEX26, WIPF2, HMGN1,
NBEA, RALGAPA1, KIF2A, CITED2, SPTBN1, KCNA5, ADAR, PDCD10, PIRT, SLC29A3, CORO1C, PTPRG, ZNF280D, WDR1, MAB21L1, PGD, HSP90B1, ZNF26, CREM, SEC23B, MIPOL1, NUCLEOLIN, PCDH17, BSCL2, RASA1,
SLC15A2, PPP4R3B, NAMPT, USP33, PHF6, TBP, HOOK1, MOG, ACER2, ETS1, C2CD5, OTX2, SETBP1, KTN1, NT5C2, TNKS2, SLC5A3, ATP6V1A, UST, CYB5B, ARL10, UNC50, SULF1, UBE2H, TNS3,
TSPAN4, SF3B3, HACD3, MYLK, PGM2, IPMK, SNED1, NALF1, BET1, CLCN3, UBN2, KCTD10, C2orf69, HOXB4, BMPR1B, KANK4, SLC22A15, ZFP36L1, TTC3, MMD, TRAPPC3, PLEKHA7, CAAP1, MEOX2, PHF24,
EPB41L1, SLC25A30, SLC25A36, BDNF, SNAP25, MPZL1, NANP, SNX2, SMG7, ANKRD29, SPHK2, NAP1L5, CCDC149, FRS2, TAL1, CPED1, ANKIB1, ANKRD34B, RAB43, HNRNPK, MED1, CCSAP, HSPD1, LCOR, UHMK1,
UNC119B, ELOF1, NOL4L, GLIS2, TBC1D15, RRBP1, GDAP1L1, ISY1-RAB43, DHX15, YWHAZ, TMCC1, DDX5, ZNF827, ARFIP1, SOWAHC, CPEB1, CNN3, MYEF2, SH3BGRL3, HNRNPA3, MIER1, MECOM, DICER1, SPRED1, RSBN1L,
ZNF24, SLC25A22, TRA2B, ZMAT3, KCNIP3, MAPK3, PLXNA4, SMARCB1, MEX3C, RFLNB, SLC38A3, MMD2, CPLX2, ADGRA3, MINDY2, SYN3, ANO1, ASPH, HCN1, PPIB, HIVEP2, GLCCI1, ADAMTSL3, SRSF1, SPTLC3,
RSPO3, GNE, PRKCE, SEC22B, PHAX, TGIF2, TPPP, RNF111, TNPO2, C9orf152, BCL7A, RNGTT, C1RL, UTRN, MET, LASP1, SLC7A11, PDGFA, LRRC8A, NR1H3, MAP3K1, EIF4E, CXCL11, MNT, POC1B-GALNT4,
STARD7, GALNT4, NFATC3, RARB, SEC63, RIMOC1, SNX13, KIF3B, SH3PXD2B, UBR5, SACK1A, PICALM, AKAP12, FNBP1L, TTC7B, HAND2, NAB1, STK39, TSPYL4, TRHDE, CDK14, PABPC4L, DAAM1, PDIK1L, PNP,
CORO1B, TAGLN2, COIL, ZNF580, SPEG, MYO6, FERRY3, FBXW7, EAF1, TSPOAP1, NDFIP2, JARID2, ZNF148, NAV3, NCK2, SLC10A7, BPNT1, AKAP11, MAP1A, DGKZ, THBS1, NEDD4L, ZBTB6, FZD7, PLEKHO2,
SFPQ, ZBTB4, SLC16A6, BTAF1, CT62, ZNF217, PTPRK, POGK, PPP2R5A, THAP12, GIT1, PHLDA1, CERS2, CALM2, WBP1L, CHST11, C2orf68, BOLL, DLG2, DDX17, FBXO22, SAFB2, MIMS2, NINJ1, COL19A1,
MTSS1, DKK1, BCL11A, NMT2, ATG13, EPB41L4B, TAOK3, JUND, FOSB, PFN2, TMEM135, ANP32E, MCTP1, RMDN2, LMBR1, KHSRP, NR4A2, ZZZ3, CDC42SE1, CHAMP1, NETO1, ZNF146, XPO6, INTS2, JOSD1,
PREX1, IL6ST, WASL, EYA4, GLCE, STX6, BACH2, STUM, FGD4, SMAP1, GAK, KDELR2, DLG1, MAGI2, SLC39A9, POU2F3, H3-3B, RNF38, G2E3, THRB, PLEKHM1, NKAPD1, BCLAF3, DIPK1A, KAT6A,
VPS45, RAP1A, YES1, CASK, COMMD2, SRSF3, SAMD8, ARHGEF18, TECPR2, CTBP2, KIAA0040, HEYL, SLC6A13, SCD, CBL, KLF4, FAM107B, ARHGEF3, CAVIN2, PIAS3, ABHD2, RAP1B, GRK3, NET1, GCLC,
SLC38A2, SEMA6D, ARF3, TGFBR3, SMAD4, ZC2HC1C, TMX1, SEC61A1, RTN3, FUBP3, CREBL2, EEIG1, FBXO33, PDCD4, SNAI2, CASKIN2, LEF1, SMYD4, SRXN1, EIF4E3, GAS2L1, SLC44A2, CACNA2D4, TOMM70, TEX2,
ARL3, ARG2, PEA15, LARP4, PXYLP1, TIMP3, PKD2, NCBP1, LETM1, PTMA, GXYLT1, ZMYND11, RNF44, AP3D1, RAPGEF2, NRP2, PFKFB3, MAP4K2, DMPK, RICTOR, PRRC1, TTPAL, DLG4, ELMO1, SEC62,
LRCH1, PTPRS, SERP1, AP1S1, MXD4, RAI1, SMARCC1, MYOCD, PIP4P1, KLHL5, TBX3, ASXL2, PHC2, SGIP1, PLAG1, HSPE1, ACAP2, TMEM259, MPZ, VEGFA, G6PD, HP1BP3, MGAT4A, GTF2B, PTBP1,
TMED5, SOX9, MRPL52, PHKG2, GNPTAB, SDCBP, IGFBP5, PLCG1, HMBOX1, ANKRD13A, MAN1C1, DIP2A, PTPN1, MEIS1, SPATS2L, SLC24A4, MARCKS, SLC6A15, GPR158, RUNDC3B, SP2, AIF1L, NECAB1, ATP6V1B2, POLA1,
CORIN, DAP, UBE2R2, FAF2, ZBTB7B, MTMR12, NCOA1, PTGR3, EP400, COG3, KCTD13, PTPN14, SCAI, MINK1, CAP1, SYT1, STAG2, LSMEM2, MICOS10, SLC8A2, PIK3C2A, ANP32B, NAALADL2, PWWP3B, PIK3C2B,
PIM1, MAF, EHMT2, MTPN, GADL1, SRGAP2, MTX1, FAM91A1, RNF138, ARHGAP21, LGI2, ATG14, KDM5C, UBN1, ISL2, OSBP, ADAM12, COX18, HOXC13, TMT1A, NCOA3, POLDIP3, VAT1, PEX2, TBC1D5,
OTUD1, SLC35F1, RNF157, RNF141, DLC1, BLCAP, ABCA1, SMG1, EML3, RCAN2, ZFP36L2, BSN, SLC8A1, GPR85, KCNJ2, COL4A3, ZBTB8A, DGKG, ANKRD23, CALM1, HIGD1A, SELENOT, SOX6, GMFB, CREB5,
PAX8, PIK3R3, GNPNAT1, RETREG2, CDK9, ARHGAP31, VGLL4, VEZF1, MAPKBP1, TAB3, CCND2, TLK2, SYNCRIP, NFAT5, SLC16A3, NOTCH3, TCF20, ACVR2B, FBXL20, NALF2, DDX3X, LRAT, NRCAM, WNK3, AMOT,
SYNRG, ROGDI, LIN7C, CCND1, RERE, KLHL15, NPAS3, WASF2, EIF1AD, OTUD5, RBBP4, SLC39A10, CPA4, SH3GL1, DGKE, RAB8A, CTNND2, ORAI3, STX12, TRAPPC14, PDRG1, DCLK1, KRAS, PEAK1, TENT5C,
G3BP2, ZFHX4, CPSF7, CRAMP1, BAIAP2, PAFAH1B1, DENND11, PRDM16, OLFML2A, SYT13, PGAM1, TFE3, RYBP, PARVA, GLYR1, PTCD1, HIC2, ATP5MF-PTCD1, SLC2A13, HDAC4, LIFR, PARM1, SLC25A1, EML4, SLC7A14,
ATP2B4, AMOTL2, MPP7, MOB3C, FOXP1, SLC25A25, WBP2, ZXDB, PAPOLG, VAMP2, PTPRD, SLC23A2, UBE2QL1, ABL2, ARHGAP23, ANKRD13C, FRAS1, NGFR, PYGO2, SMAD2, ZNF236, BCL11B, GABBR2, SEC22C, MRTFA,
NADK, PAX6, CRIM1, PPP1R3B, WIPI2, PHIP, IPO9, NR4A3, TRPS1, RAB3B, RNF40, VAPA, SYT2, RRAGD, MAPK1, MRAS, JCAD, GAREM1, NR3C1, CDK6, GDF6, NUP50, NSD1, GOSR1, CELSR3,
ABI2, SLC31A1, TSPAN9, AGO1, GPR83, GSK3B, ZC3HAV1, C3orf70, RALGAPB, YPEL2, ERC1, SRRM4, OSBPL8, DNAJC5, CDON, RIC3, BMF, RUNX1, SLC35B4, SP1, ARID2, CAPRIN1, FAM168B, ENTPD7, PFKFB2,
QKI, EYA3, MRTFB, ZFP91, ZBTB21, FKTN, KLF13, GATAD2A, DNAL1, TAOK1, CALN1, ZNF652, DCP2, TNPO1, ZNF516, SH3TC2, TXLNG, PAX7, SLC7A6, TNRC6B, NDST1, EEF2K, RORA, FZD4, RIMS4
